Organism: Homo sapiens
Source: miEAA, miRWalk GO mature

microRNAs (107):
hsa-miR-484, hsa-miR-25-3p, hsa-miR-769-3p, hsa-miR-423-3p, hsa-miR-148a-3p, hsa-miR-30a-5p, hsa-miR-423-5p, hsa-miR-34a-5p, hsa-miR-199a-5p, hsa-miR-590-3p, hsa-miR-7-5p, hsa-miR-10b-5p, hsa-miR-877-5p, hsa-miR-222-3p, hsa-miR-16-5p, hsa-miR-331-3p, hsa-miR-148b-3p, hsa-miR-10a-5p, hsa-miR-93-3p, hsa-miR-1180-3p, hsa-miR-9-5p, hsa-miR-324-5p, hsa-miR-106a-5p, hsa-miR-328-3p, hsa-miR-215-5p,
hsa-miR-1229-3p, hsa-miR-199a-3p, hsa-miR-339-5p, hsa-miR-128-3p, hsa-miR-23b-3p, hsa-miR-20a-5p, hsa-miR-340-5p, hsa-miR-29c-3p, hsa-miR-30a-3p, hsa-miR-1-3p, hsa-miR-197-3p, hsa-miR-378a-5p, hsa-miR-23a-3p, hsa-miR-378c, hsa-miR-15b-5p, hsa-miR-141-3p, hsa-miR-106b-5p, hsa-miR-151a-3p, hsa-miR-32-5p, hsa-miR-193b-3p, hsa-miR-191-5p, hsa-miR-671-5p, hsa-miR-874-3p, hsa-miR-92b-3p, hsa-miR-17-3p,
hsa-miR-375-3p, hsa-miR-361-5p, hsa-miR-19b-3p, hsa-miR-503-5p, hsa-miR-183-5p, hsa-miR-130a-3p, hsa-miR-130b-3p, hsa-miR-744-5p, hsa-miR-421, hsa-miR-125b-5p, hsa-miR-149-5p, hsa-let-7c, hsa-miR-101-3p, hsa-miR-221-3p, hsa-miR-30d-5p, hsa-miR-335-5p, hsa-miR-338-3p, hsa-miR-877-3p, hsa-miR-505-3p, hsa-miR-92a-3p, hsa-miR-760, hsa-miR-98-5p, hsa-miR-320b, hsa-miR-1249-3p, hsa-miR-21-5p,
hsa-miR-30c-5p, hsa-miR-18a-5p, hsa-miR-22-3p, hsa-miR-26b-5p, hsa-miR-450a-5p, hsa-miR-125a-5p, hsa-miR-155-5p, hsa-let-7a-5p, hsa-miR-18a-3p, hsa-miR-26a-5p, hsa-miR-342-3p, hsa-miR-17-5p, hsa-miR-27b-3p, hsa-let-7f-5p, hsa-miR-425-5p, hsa-miR-96-5p, hsa-miR-19a-3p, hsa-miR-29a-3p, hsa-miR-192-5p, hsa-miR-18b-5p, hsa-miR-320a-3p, hsa-let-7e-5p, hsa-miR-615-3p, hsa-miR-106b-3p, hsa-miR-935,
hsa-miR-186-5p, hsa-miR-145-5p, hsa-miR-124-3p, hsa-miR-1260b, hsa-let-7g-5p, hsa-let-7b-5p, hsa-miR-93-5p

microRNA set: GO0006396 rna processing
